Abnormal electrooculogram
Homo sapiens, Human Phenotype Ontology gene annotations

The clinical electro-oculogram (EOG) is an electrophysiological test of function of the outer retina and retinal pigment epithelium (RPE) in which changes in electrical potential across the RPE are recorded during successive periods of dark and light adaptation.

Identifier: HP:0030454
Synonyms: Abnormal EOG
Parent terms: is a Abnormal visual electrophysiology
Child terms with annotated genes: Decreased Arden ratio of electrooculogram (1)

Genes with this phenotype in their diseases (1):
- ATXN3 (ataxin 3): Machado-Joseph disease (OMIM:109150)

Further genes annotated to more specific terms (1):
IMPG1
